autosomal erythropoietic protoporphyria
Homo sapiens, GenCC gene-disease validity submissions

Identifier: MONDO:0019263

Genes (1):
- FECH (ferrochelatase): supportive (autosomal dominant, Orphanet) PMID:23016163
